TG(18:2(9Z,12Z)/20:4(8Z,11Z,14Z,17Z)/18:3(6Z,9Z,12Z))
Homo sapiens, Harmonizome dataset HMDB Metabolites of Enzymes

Link: http://www.hmdb.ca/metabolites/HMDB52772
Set type: metabolite
Association: protein-metabolite associations by manual literature curation
Measurement: association by literature curation

Genes (34):
- APOA1 (apolipoprotein A1)
- APOA4 (apolipoprotein A4)
- APOA5 (apolipoprotein A5)
- APOB (apolipoprotein B)
- APOC3 (apolipoprotein C3)
- APOE (apolipoprotein E)
- CD36 (CD36 molecule (CD36 blood group))
- CEL (carboxyl ester lipase)
- CES1 (carboxylesterase 1)
- CETP (cholesteryl ester transfer protein)
- CPT1A (carnitine palmitoyltransferase 1A)
- CPT1B (carnitine palmitoyltransferase 1B)
- CPT2 (carnitine palmitoyltransferase 2)
- DGAT1 (diacylglycerol O-acyltransferase 1)
- DGAT2 (diacylglycerol O-acyltransferase 2)
- LIPA (lipase A, lysosomal acid type)
- LIPC (lipase C, hepatic type)
- LIPE (lipase E, hormone sensitive type)
- LIPF (lipase F, gastric type)
- LIPG (lipase G, endothelial type)
- LPL (lipoprotein lipase)
- MGLL (monoglyceride lipase)
- MOGAT1 (monoacylglycerol O-acyltransferase 1)
- MOGAT2 (monoacylglycerol O-acyltransferase 2)
- MOGAT3 (monoacylglycerol O-acyltransferase 3)
- MTTP (microsomal triglyceride transfer protein)
- P4HB (prolyl 4-hydroxylase subunit beta)
- PLB1 (phospholipase B1)
- PNLIP (pancreatic lipase)
- PNLIPRP1 (pancreatic lipase related protein 1)
- PNLIPRP2 (pancreatic lipase related protein 2 (gene/pseudogene))
- PNPLA3 (patatin like domain 3, 1-acylglycerol-3-phosphate O-acyltransferase)
- PNPLA4 (patatin like domain 4, phospholipase and triacylglycerol lipase)
- SLC27A1 (solute carrier family 27 member 1)
